GO term: histone H3K9 deacetylase activity, NAD-dependent
Species: Candida parapsilosis CDC317
Database: Gene Ontology annotations
Description: Catalysis of the reaction: histone H3 N6-acetyl-L-lysine (position 9) + NAD+ + H2O = histone H3 L-lysine (position 9) + 2''-O-acetyl-ADP-D-ribose + nicotinamide. This reaction transfers an acetyl group attached to a lysine residue in H3K9 to NAD, producing nicotinamide.
Identifier: GO:0046969
Synonyms: NAD-dependent H3-K9 histone deacetylase activity; NAD-dependent histone deacetylase activity (H3-K9 specific); NAD-dependent histone H3K9 deacetylase activity
Parent terms: is a histone deacetylase activity, NAD-dependent; is a histone H3K deacetylase activity
Aspect: molecular function
Evidence codes: IEA electronic annotation

Genes annotated directly (1):
- CPAR2_803900 (uncharacterized protein): enables, IEA
